Transcription factor: SP2 (Sp2 transcription factor) (part 4 of 4)
Species: Homo sapiens
Database: TFLink, small- and large-scale evidence

Targets, continued:
SLC25A26, SLC25A27, SLC25A28, SLC25A29, SLC25A3, SLC25A30, SLC25A32, SLC25A33, SLC25A35, SLC25A36, SLC25A37, SLC25A38, SLC25A39, SLC25A4, SLC25A40, SLC25A42, SLC25A44, SLC25A45, SLC25A46, SLC25A5, SLC25A51, SLC25A53, SLC25A6, SLC26A11, SLC26A2,
SLC26A3, SLC26A5, SLC26A6, SLC27A1, SLC27A2, SLC27A3, SLC27A4, SLC27A5, SLC27A6, SLC28A1, SLC29A1, SLC29A2, SLC29A3, SLC29A4, SLC2A1, SLC2A10, SLC2A11, SLC2A13, SLC2A3, SLC2A4, SLC2A4RG, SLC2A6, SLC2A8, SLC30A1, SLC30A10,
SLC30A3, SLC30A4, SLC30A5, SLC30A6, SLC30A7, SLC30A9, SLC31A1, SLC33A1, SLC33A2, SLC34A3, SLC35A1, SLC35A2, SLC35A3, SLC35A4, SLC35A5, SLC35B1, SLC35B2, SLC35B3, SLC35B4, SLC35C1, SLC35D1, SLC35D2, SLC35D4, SLC35E1, SLC35E2A,
SLC35E2B, SLC35E3, SLC35E4, SLC35F1, SLC35F2, SLC35F3, SLC35F5, SLC35F6, SLC35G1, SLC35G2, SLC35H1, SLC36A1, SLC36A4, SLC37A1, SLC37A2, SLC37A3, SLC38A1, SLC38A10, SLC38A12, SLC38A2, SLC38A6, SLC38A7, SLC38A9, SLC39A1, SLC39A10,
SLC39A11, SLC39A13, SLC39A14, SLC39A2, SLC39A3, SLC39A4, SLC39A6, SLC39A7, SLC39A8, SLC39A9, SLC3A2, SLC40A1, SLC41A1, SLC41A2, SLC41A3, SLC43A1, SLC43A2, SLC43A3, SLC44A1, SLC44A2, SLC44A3, SLC44A4, SLC45A3, SLC45A4, SLC46A1,
SLC46A3, SLC47A1, SLC48A1, SLC49A4, SLC4A1, SLC4A11, SLC4A1AP, SLC4A2, SLC4A3, SLC4A4, SLC4A7, SLC4A8, SLC50A1, SLC52A2, SLC5A3, SLC5A5, SLC5A6, SLC60A1, SLC60A2, SLC61A1, SLC66A1, SLC66A2, SLC66A3, SLC67A1, SLC67A2,
SLC68A1, SLC6A1, SLC6A12, SLC6A15, SLC6A17, SLC6A6, SLC6A8, SLC6A9, SLC71A1, SLC71A2, SLC71A3P, SLC75A1, SLC7A1, SLC7A2, SLC7A6, SLC7A6OS, SLC7A7, SLC7A8, SLC8A2, SLC8A3, SLC8B1, SLC9A1, SLC9A2, SLC9A3, SLC9A5,
SLC9A6, SLC9A7, SLC9A8, SLC9B1, SLC9B2, SLC9D1, SLCO2A1, SLCO3A1, SLCO4A1, SLCO4C1, SLCO5A1, SLF1, SLF2, SLFN11, SLFN12, SLFN13, SLFN5, SLIRP, SLIRP-OT1, SLIT1, SLIT2, SLIT3, SLK, SLTM, SLU7,
SLX4, SLX4IP, SLX9, SMAD2, SMAD3, SMAD4, SMAD5, SMAD6, SMAD7, SMAD9, SMAGP, SMAP1, SMAP2, SMARCA1, SMARCA2, SMARCA4, SMARCA5, SMARCAD1, SMARCAL1, SMARCB1, SMARCC1, SMARCC2, SMARCD1, SMARCD2, SMARCD3,
SMARCE1, SMC1A, SMC2, SMC3, SMC4, SMC5, SMC6, SMCHD1, SMCO4, SMCR8, SMDT1, SMG1, SMG5, SMG6, SMG7, SMG8, SMG9, SMIM1, SMIM10, SMIM10L1, SMIM10L2A, SMIM10L2B, SMIM12, SMIM13, SMIM14,
SMIM15, SMIM19, SMIM20, SMIM24, SMIM26, SMIM29, SMIM43, SMIM7, SMIM8, SMKR1, SMNDC1, SMO, SMOC1, SMOC2, SMOX, SMPD1, SMPD2, SMPD3, SMPD4, SMPDL3B, SMS, SMTN, SMTNL2, SMU1, SMUG1,
SMURF2, SMYD2, SMYD3, SMYD4, SMYD5, SNAI1, SNAI3, SNAP23, SNAP25, SNAP29, SNAP47, SNAP91, SNAPC1, SNAPC2, SNAPC3, SNAPC4, SNAPC5, SNAPIN, SNCA, SNCAIP, SNCB, SNCG, SND1, SNED1, SNF8,
SNIP1, SNN, SNRK, SNRNP200, SNRNP25, SNRNP27, SNRNP40, SNRNP48, SNRNP70, SNRPA, SNRPA1, SNRPB, SNRPB2, SNRPC, SNRPD1, SNRPD2, SNRPD3, SNRPE, SNRPF, SNRPG, SNTA1, SNTB1, SNTB2, SNTG2, SNU13,
SNUPN, SNW1, SNX1, SNX11, SNX12, SNX13, SNX14, SNX15, SNX16, SNX17, SNX19, SNX2, SNX21, SNX22, SNX24, SNX25, SNX27, SNX29, SNX3, SNX30, SNX32, SNX33, SNX4, SNX5, SNX6,
SNX7, SNX8, SNX9, SOAT1, SOBP, SOCS1, SOCS2, SOCS3, SOCS4, SOCS5, SOCS6, SOCS7, SOD1, SOD2, SOHLH2, SON, SORBS1, SORBS3, SORD, SORT1, SOS1, SOS2, SOST, SOWAHA, SOWAHB,
SOWAHC, SOWAHD, SOX11, SOX12, SOX13, SOX18, SOX2, SOX21, SOX3, SOX6, SOX7, SOX8, SOX9, SP1, SP110, SP2, SP3, SP4, SP5, SP6, SP7, SP8, SP9, SPA17, SPACA5,
SPACA6, SPACA9, SPAG1, SPAG16, SPAG17, SPAG4, SPAG5, SPAG7, SPAG8, SPAG9, SPAST, SPATA1, SPATA12, SPATA13, SPATA17, SPATA2, SPATA20, SPATA24, SPATA2L, SPATA33, SPATA4, SPATA6, SPATA6L, SPATA7, SPATC1L,
SPATS2, SPATS2L, SPC24, SPC25, SPCS1, SPCS2, SPCS3, SPDL1, SPDYC, SPECC1, SPECC1L, SPEF2, SPEG, SPEN, SPESP1, SPG11, SPG21, SPG7, SPHK1, SPHK2, SPI1, SPICE1, SPIDR, SPIN1, SPIN2B,
SPIN3, SPIN4, SPINDOC, SPINK2, SPINT1, SPINT2, SPIRE1, SPIRE2, SPMAP2L, SPMIP4, SPMIP6, SPMIP8, SPNS1, SPNS2, SPOCD1, SPOP, SPOPL, SPOUT1, SPPL2A, SPPL2B, SPPL3, SPR, SPRED1, SPRED2, SPRED3,
SPRING, SPRTN, SPRY1, SPRY2, SPRY3, SPRY4, SPRYD3, SPRYD4, SPRYD7, SPSB1, SPSB2, SPSB3, SPSB4, SPTAN1, SPTB, SPTBN1, SPTBN4, SPTLC1, SPTLC2, SPTSSA, SPTSSB, SPTY2D1, SPX, SQLE, SQOR,
SQSTM1, SRA1, SRBD1, SRC, SRCAP, SRCIN1, SRD5A1, SRD5A3, SREBF1, SREBF2, SREK1, SREK1IP1, SRF, SRFBP1, SRGAP1, SRGAP2, SRGAP2B, SRGAP2C, SRGAP3, SRI, SRM, SRMS, SRP14, SRP19, SRP54,
SRP68, SRP72, SRP9, SRPK1, SRPK2, SRPK3, SRPRA, SRPRB, SRPX, SRR, SRRD, SRRM1, SRRM2, SRRM3, SRRM5, SRRT, SRSF1, SRSF10, SRSF11, SRSF2, SRSF3, SRSF4, SRSF5, SRSF6, SRSF7,
SRSF8, SRSF9, SRXN1, SS18, SS18L1, SS18L2, SSB, SSBP1, SSBP2, SSBP3, SSBP4, SSC4D, SSC5D, SSH1, SSH2, SSH3, SSNA1, SSPN, SSR1, SSR2, SSR3, SSR4, SSRP1, SSTR2, SSTR5,
SSU72, SSX1, SSX2IP, ST13, ST20, ST3GAL1, ST3GAL2, ST3GAL3, ST3GAL4, ST3GAL5, ST3GAL6, ST6GAL1, ST6GAL2, ST6GALNAC2, ST6GALNAC3, ST6GALNAC4, ST6GALNAC6, ST7L, ST8SIA2, ST8SIA4, ST8SIA5, ST8SIA6, STAC, STAC2, STAG1,
STAG2, STAG3, STAM, STAM2, STAMBP, STAMBPL1, STAP2, STARD10, STARD13, STARD3, STARD3NL, STARD4, STARD5, STARD6, STARD7, STARD8, STARD9, STAT1, STAT2, STAT3, STAT4, STAT6, STAU1, STAU2, STBD1,
STC2, STEAP2, STEAP3, STEEP1, STIL, STIM1, STIM2, STIMATE, STIMATE-MUSTN1, STING1, STIP1, STK10, STK11, STK11IP, STK16, STK17A, STK17B, STK24, STK25, STK26, STK3, STK32A, STK32B, STK32C, STK33,
STK35, STK36, STK38, STK38L, STK4, STK40, STKLD1, STMN1, STMN3, STMN4, STMND1, STMP1, STN1, STOM, STOML1, STOML2, STON1, STON2, STOX2, STPG1, STPG2, STRA6, STRADA, STRADB, STRAP,
STRBP, STRC, STRIP2, STRN, STRN3, STRN4, STT3A, STT3B, STUB1, STUM, STX10, STX11, STX12, STX16, STX16-NPEPL1, STX17, STX18, STX1A, STX1B, STX2, STX3, STX4, STX5, STX6, STX7,
STX8, STXBP1, STXBP2, STXBP3, STXBP4, STXBP5, STXBP5L, STYK1, STYX, STYXL1, STYXL2, SUB1, SUCLA2, SUCLG2, SUCO, SUDS3, SUFU, SUGCT, SUGP1, SUGP2, SUGT1, SULF1, SULF2, SULT1A1, SULT2B1,
SULT6B1, SUMF1, SUMF2, SUMO1, SUMO2, SUMO3, SUN1, SUN2, SUOX, SUPT16H, SUPT20H, SUPT3H, SUPT4H1, SUPT5H, SUPT6H, SUPT7L, SUPV3L1, SURF1, SURF2, SURF4, SURF6, SUSD1, SUSD2, SUSD3, SUSD4,
SUSD5, SUSD6, SUV39H1, SUV39H2, SUZ12, SV2A, SV2B, SV2C, SVBP, SVIP, SVOP, SWAP70, SWI5, SWSAP1, SWT1, SYAP1, SYBU, SYCE1L, SYCE2, SYCE3, SYCN, SYCP2, SYCP2L, SYDE1, SYDE2,
SYF2, SYK, SYMPK, SYN2, SYN3, SYNC, SYNCRIP, SYNDIG1, SYNDIG1L, SYNE1, SYNE2, SYNE4, SYNGAP1, SYNGR1, SYNGR2, SYNGR3, SYNGR4, SYNJ1, SYNJ2, SYNJ2BP, SYNJ2BP-COX16, SYNM, SYNPO, SYNPO2, SYNRG,
SYP, SYPL1, SYPL2, SYS1, SYS1-DBNDD2, SYT1, SYT11, SYT12, SYT14, SYT17, SYT2, SYT3, SYT5, SYT6, SYT7, SYT9, SYTL1, SYTL2, SYTL4, SYVN1, SZRD1, SZT2, TAB1, TAB2, TAB3,
TAC1, TACC1, TACC2, TACC3, TACO1, TACR2, TADA1, TADA2B, TADA3, TAF1, TAF10, TAF11, TAF12, TAF13, TAF15, TAF1A, TAF1B, TAF1C, TAF1D, TAF2, TAF3, TAF4, TAF4B, TAF5, TAF5L,
TAF6, TAF6L, TAF7, TAF8, TAF9, TAF9B, TAFA2, TAFA4, TAFAZZIN, TAGLN2, TAL1, TALDO1, TAMALIN, TAMM41, TANC1, TANGO2, TANGO6, TANK, TAOK1, TAOK2, TAOK3, TAP1, TAPBP, TAPBPL, TARBP2,
TARDBP, TARS1, TARS2, TARS3, TAS1R1, TAS2R14, TASOR, TASOR2, TASP1, TATDN1, TATDN2, TATDN3, TAX1BP1, TAX1BP3, TBC1D1, TBC1D10A, TBC1D10B, TBC1D10C, TBC1D12, TBC1D13, TBC1D14, TBC1D15, TBC1D16, TBC1D17, TBC1D19,
TBC1D2, TBC1D20, TBC1D22A, TBC1D22B, TBC1D23, TBC1D24, TBC1D25, TBC1D2B, TBC1D30, TBC1D31, TBC1D4, TBC1D5, TBC1D7, TBC1D8, TBC1D8B, TBC1D9, TBC1D9B, TBCA, TBCB, TBCC, TBCCD1, TBCD, TBCE, TBCEL, TBCK,
TBK1, TBKBP1, TBL1X, TBL1XR1, TBL2, TBL3, TBP, TBPL1, TBX18, TBX2, TBX20, TBX3, TBX6, TBXA2R, TBXAS1, TBXT, TC2N, TCAF1, TCAF2C, TCAIM, TCAP, TCEA1, TCEA2, TCEAL2, TCEAL8,
TCEAL9, TCEANC, TCEANC2, TCERG1, TCF12, TCF15, TCF19, TCF24, TCF25, TCF3, TCF4, TCF7, TCF7L1, TCF7L2, TCFL5, TCHP, TCIRG1, TCN2, TCOF1, TCP1, TCP11L1, TCP11L2, TCTA, TCTN1, TCTN2,
TCTN3, TDG, TDH, TDP1, TDP2, TDRD12, TDRD3, TDRD7, TDRKH, TDRP, TEAD1, TEAD2, TEAD3, TEAD4, TEC, TECPR1, TECPR2, TECR, TEDC1, TEDC2, TEF, TEFM, TEKT1, TEKT2, TEKT3,
TEKTIP1, TELO2, TEN1, TENM3, TENM4, TENT2, TENT4A, TENT4B, TENT5A, TENT5B, TENT5C, TEP1, TEPSIN, TERF1, TERF2, TERF2IP, TES, TESK1, TESK2, TESMIN, TET1, TET2, TET3, TEX10, TEX14,
TEX19, TEX2, TEX22, TEX261, TEX264, TEX30, TEX38, TEX54, TEX9, TFAM, TFAP2A, TFAP2C, TFAP4, TFB1M, TFB2M, TFCP2, TFCP2L1, TFDP1, TFDP2, TFE3, TFEB, TFG, TFIP11, TFPI2, TFPT,
TFR2, TFRC, TGDS, TGFA, TGFB1, TGFB1I1, TGFB2, TGFB3, TGFBR1, TGFBR2, TGFBR3, TGFBR3L, TGIF1, TGIF2, TGIF2-RAB5IF, TGM2, TGOLN2, TGS1, THADA, THAP1, THAP10, THAP11, THAP12, THAP2, THAP3,
THAP4, THAP5, THAP6, THAP7, THAP8, THAP9, THBD, THBS1, THBS3, THBS4, THEM4, THEM6, THEMIS2, THG1L, THNSL1, THNSL2, THOC1, THOC2, THOC5, THOC6, THOC7, THOP1, THPO, THRA, THRAP3,
THRB, THSD1, THSD4, THSD8, THTPA, THUMPD1, THUMPD3, THYN1, TIA1, TIAL1, TIAM1, TIAM2, TICAM1, TICAM2, TICRR, TIFA, TIGAR, TIGD1, TIGD2, TIGD3, TIGD4, TIGD5, TIGD6, TIGD7, TIMCC,
TIMELESS, TIMM10, TIMM10B, TIMM13, TIMM17A, TIMM17B, TIMM21, TIMM22, TIMM23, TIMM23B, TIMM29, TIMM44, TIMM50, TIMM8A, TIMM8B, TIMM9, TIMMDC1, TIMP1, TIMP2, TIMP3, TINAGL1, TINCR, TINF2, TIPARP, TIPE1,
TIPE2, TIPE3, TIPIN, TIPRL, TIRAP, TJAP1, TJP1, TJP2, TJP3, TK1, TK2, TKFC, TKT, TLCD1, TLCD2, TLCD3A, TLCD3B, TLCD5, TLE1, TLE2, TLE3, TLE4, TLE5, TLE6, TLK1,
TLK2, TLL2, TLN1, TLNRD1, TLR5, TLX1, TLX3, TM2D1, TM2D2, TM2D3, TM6SF1, TM6SF2, TM7SF2, TM7SF3, TM9SF1, TM9SF2, TM9SF3, TM9SF4, TMA16, TMA7, TMBIM1, TMBIM4, TMBIM6, TMC4, TMC6,
TMC7, TMC8, TMCC1, TMCC2, TMCC3, TMCO1, TMCO4, TMCO6, TMED1, TMED10, TMED2, TMED3, TMED4, TMED5, TMED7, TMED9, TMEFF1, TMEFF2, TMEM100, TMEM101, TMEM102, TMEM105, TMEM106C, TMEM107, TMEM108,
TMEM109, TMEM11, TMEM115, TMEM116, TMEM117, TMEM120A, TMEM120B, TMEM121, TMEM121B, TMEM123, TMEM126A, TMEM126B, TMEM127, TMEM128, TMEM129, TMEM130, TMEM131, TMEM131L, TMEM132A, TMEM132B, TMEM132D, TMEM134, TMEM135, TMEM138, TMEM141,
TMEM143, TMEM144, TMEM145, TMEM147, TMEM14A, TMEM14B, TMEM14C, TMEM150A, TMEM150C, TMEM151A, TMEM151B, TMEM158, TMEM160, TMEM161A, TMEM161B, TMEM163, TMEM164, TMEM165, TMEM167A, TMEM167B, TMEM169, TMEM170A, TMEM170B, TMEM171, TMEM175,
TMEM176A, TMEM176B, TMEM177, TMEM178B, TMEM179B, TMEM18, TMEM181, TMEM182, TMEM183A, TMEM184A, TMEM184B, TMEM184C, TMEM185A, TMEM185B, TMEM186, TMEM187, TMEM191B, TMEM191C, TMEM192, TMEM198, TMEM200A, TMEM200B, TMEM201, TMEM203, TMEM205,
TMEM208, TMEM209, TMEM210, TMEM214, TMEM216, TMEM217, TMEM218, TMEM219, TMEM220, TMEM221, TMEM222, TMEM223, TMEM229A, TMEM230, TMEM231, TMEM232, TMEM234, TMEM237, TMEM238, TMEM242, TMEM243, TMEM245, TMEM247, TMEM25, TMEM250,
TMEM253, TMEM254, TMEM255A, TMEM255B, TMEM256, TMEM256-PLSCR3, TMEM258, TMEM259, TMEM26, TMEM260, TMEM263, TMEM267, TMEM268, TMEM278, TMEM33, TMEM35B, TMEM37, TMEM38A, TMEM38B, TMEM39A, TMEM39B, TMEM41A, TMEM41B, TMEM42, TMEM43,
TMEM44, TMEM45A, TMEM45B, TMEM47, TMEM50A, TMEM50B, TMEM51, TMEM52, TMEM53, TMEM54, TMEM59, TMEM59L, TMEM60, TMEM62, TMEM63A, TMEM63B, TMEM63C, TMEM64, TMEM65, TMEM67, TMEM68, TMEM69, TMEM70, TMEM74, TMEM74B,
TMEM79, TMEM86A, TMEM87A, TMEM87B, TMEM8B, TMEM9, TMEM91, TMEM92, TMEM94, TMEM97, TMEM98, TMEM9B, TMF1, TMLHE, TMOD1, TMOD2, TMOD3, TMPO, TMPPE, TMPRSS2, TMPRSS3, TMPRSS9, TMSB10, TMSB15A, TMSB15B,
TMSB4X, TMT1B, TMTC1, TMTC2, TMTC3, TMTC4, TMUB1, TMUB2, TMX1, TMX2, TMX3, TMX4, TNC, TNFAIP1, TNFAIP2, TNFAIP3, TNFAIP8, TNFRSF10A, TNFRSF10B, TNFRSF10D, TNFRSF12A, TNFRSF13C, TNFRSF14, TNFRSF18, TNFRSF19,
TNFRSF1A, TNFRSF21, TNFRSF4, TNFRSF6B, TNFSF12, TNFSF13, TNFSF9, TNIK, TNIP1, TNIP2, TNK1, TNK2, TNKS, TNKS2, TNNC1, TNNC2, TNNI3, TNNI3K, TNNT1, TNPO1, TNPO2, TNPO3, TNRC18, TNRC6A, TNRC6B,
TNRC6C, TNS1, TNS2, TNXB, TOB1, TOB2, TOE1, TOGARAM1, TOLLIP, TOM1, TOM1L1, TOM1L2, TOMM20, TOMM22, TOMM34, TOMM40, TOMM40L, TOMM5, TOMM6, TOMM70, TONSL, TOP1, TOP1MT, TOP2A, TOP2B,
TOP3A, TOP3B, TOP6BL, TOPBP1, TOPORS, TOR1A, TOR1AIP1, TOR1AIP2, TOR1B, TOR2A, TOR3A, TOX2, TOX3, TOX4, TP53, TP53BP1, TP53BP2, TP53I11, TP53I13, TP53I3, TP53INP1, TP53INP2, TP53RK, TP53TG5, TP73,
TPBG, TPBGL, TPCN1, TPCN2, TPD52, TPD52L2, TPGS1, TPGS2, TPH2, TPI1, TPK1, TPM1, TPM2, TPM3, TPM4, TPMT, TPP1, TPP2, TPPP, TPPP3, TPR, TPRA1, TPRG1L, TPRKB, TPRN,
TPSB2, TPSD1, TPSG1, TPST1, TPST2, TPT1, TPX2, TRA, TRA2A, TRA2B, TRABD, TRABD2A, TRABD2B, TRADD, TRAF1, TRAF2, TRAF3IP2, TRAF4, TRAF6, TRAF7, TRAFD1, TRAIP, TRAK1, TRAK2, TRAM1,
TRAM2, TRAP1, TRAPPC1, TRAPPC10, TRAPPC11, TRAPPC12, TRAPPC13, TRAPPC14, TRAPPC2, TRAPPC2B, TRAPPC2L, TRAPPC3, TRAPPC4, TRAPPC5, TRAPPC6A, TRAPPC6B, TRAPPC8, TRAPPC9, TRAV25, TRBV10-3, TRDMT1, TRERF1, TREX1, TREX2, TRIAP1,
TRIB1, TRIB2, TRIB3, TRIM11, TRIM13, TRIM14, TRIM15, TRIM16, TRIM2, TRIM21, TRIM23, TRIM24, TRIM25, TRIM26, TRIM27, TRIM28, TRIM3, TRIM32, TRIM33, TRIM35, TRIM36, TRIM37, TRIM38, TRIM39, TRIM4,
TRIM41, TRIM44, TRIM45, TRIM46, TRIM47, TRIM5, TRIM52, TRIM56, TRIM58, TRIM59, TRIM6, TRIM6-TRIM34, TRIM62, TRIM65, TRIM66, TRIM67, TRIM68, TRIM69, TRIM7, TRIM8, TRIM9, TRIO, TRIOBP, TRIP10, TRIP11,
TRIP12, TRIP13, TRIP4, TRIP6, TRIQK, TRIR, TRMO, TRMT1, TRMT10A, TRMT10B, TRMT10C, TRMT11, TRMT112, TRMT13, TRMT1L, TRMT2A, TRMT2B, TRMT44, TRMT5, TRMT6, TRMT61A, TRMT61B, TRMT9B, TRMU, TRNAU1AP,
TRNP1, TRNT1, TRO, TROAP, TRPA1, TRPC1, TRPC3, TRPC4, TRPC4AP, TRPM2, TRPM4, TRPM6, TRPM7, TRPT1, TRPV3, TRPV4, TRRAP, TRUB1, TRUB2, TSACC, TSC1, TSC2, TSC22D1, TSC22D2, TSC22D3,
TSC22D4, TSEN15, TSEN2, TSEN34, TSEN54, TSFM, TSG101, TSGA10, TSHZ1, TSHZ2, TSHZ3, TSKU, TSLIG1, TSLIG2, TSLIG3A, TSLIG3B, TSLIG3C, TSLP, TSN, TSNARE1, TSNAX, TSNAX-DISC1, TSNAXIP1, TSPAN1, TSPAN10,
TSPAN12, TSPAN13, TSPAN14, TSPAN15, TSPAN16, TSPAN17, TSPAN18, TSPAN19, TSPAN2, TSPAN3, TSPAN31, TSPAN33, TSPAN4, TSPAN5, TSPAN9, TSPYL1, TSPYL2, TSR1, TSR2, TSR3, TSSC4, TSSK3, TSSK6, TST, TSTD1,
TSTD2, TSTD3P, TTBK1, TTBK2, TTC1, TTC12, TTC13, TTC14, TTC16, TTC17, TTC19, TTC21A, TTC21B, TTC23, TTC23L, TTC27, TTC28, TTC29, TTC3, TTC31, TTC32, TTC33, TTC36, TTC38, TTC39A,
TTC39B, TTC39C, TTC4, TTC5, TTC6, TTC7A, TTC9, TTC9B, TTC9C, TTF1, TTF2, TTI1, TTI2, TTK, TTL, TTLL1, TTLL10, TTLL11, TTLL12, TTLL13, TTLL3, TTLL4, TTLL5, TTLL6, TTLL7,
TTLL8, TTLL9, TTPAL, TTYH2, TTYH3, TUB, TUBA1A, TUBA1B, TUBA1C, TUBA3C, TUBA4A, TUBA8, TUBB, TUBB2A, TUBB2B, TUBB3, TUBB4A, TUBB4B, TUBB6, TUBD1, TUBG1, TUBG2, TUBGCP2, TUBGCP3, TUBGCP4,
TUBGCP5, TUBGCP6, TUFM, TUFT1, TULP1, TULP2, TULP3, TULP4, TUNAR, TUSC1, TUSC2, TUSC3, TUT1, TUT4, TUT7, TVP23B, TVP23C, TWF1, TWF2, TWIST1, TWIST2, TWNK, TWSG1, TXLNA, TXLNG,
TXN, TXN2, TXNDC11, TXNDC12, TXNDC15, TXNDC16, TXNDC17, TXNDC5, TXNDC9, TXNIP, TXNL1, TXNL4A, TXNL4B, TXNRD1, TXNRD2, TXNRD3, TYK2, TYMS, TYRO3, TYSND1, TYW1, TYW1B, TYW2, TYW3, TYW5,
TZMP1, U2AF1, U2AF1L4, U2AF2, U2SURP, UACA, UAP1, UAP1L1, UBA1, UBA2, UBA3, UBA5, UBA52, UBA6, UBA7, UBAC1, UBAC2, UBALD1, UBALD2, UBAP1, UBAP2, UBAP2L, UBASH3B, UBB, UBC,
UBE2A, UBE2B, UBE2C, UBE2D1, UBE2D2, UBE2D3, UBE2E1, UBE2E3, UBE2F, UBE2F-SCLY, UBE2G1, UBE2G2, UBE2H, UBE2I, UBE2J1, UBE2J2, UBE2K, UBE2L3, UBE2L5, UBE2M, UBE2N, UBE2O, UBE2Q1, UBE2Q2, UBE2R2,
UBE2S, UBE2T, UBE2V1, UBE2V2, UBE2W, UBE2Z, UBE3A, UBE3B, UBE3C, UBE3D, UBE4A, UBE4B, UBFD1, UBIAD1, UBL3, UBL4A, UBL5, UBL7, UBLCP1, UBN1, UBN2, UBOX5, UBP1, UBQLN1, UBQLN2,
UBQLN4, UBR1, UBR2, UBR3, UBR4, UBR5, UBR7, UBTD1, UBTD2, UBTF, UBXN1, UBXN11, UBXN2A, UBXN2B, UBXN4, UBXN6, UBXN7, UBXN8, UCHL1, UCHL3, UCHL5, UCK1, UCK2, UCKL1, UCP2,
UEVLD, UFC1, UFD1, UFL1, UFM1, UFSP1, UFSP2, UGCG, UGDH, UGGT1, UGGT2, UGP2, UGT3A2, UGT8, UHMK1, UHRF1, UHRF2, UIMC1, ULBP1, ULBP2, ULBP3, ULK1, ULK2, ULK3, ULK4,
UMAD1, UMPS, UNC119, UNC119B, UNC13A, UNC13B, UNC13D, UNC45A, UNC50, UNC5A, UNC5B, UNC5C, UNC79, UNC80, UNC93B1, UNG, UNK, UNKL, UPF1, UPF2, UPF3A, UPF3B, UPK2, UPK3B, UPK3BL1,
UPP1, UPP2, UPRT, UQCC1, UQCC2, UQCC3, UQCC4, UQCC5, UQCC6, UQCR10, UQCR11, UQCRB, UQCRC2, UQCRH, UQCRQ, URB1, URB2, URGCP, URGCP-MRPS24, URI1, URM1, UROD, UROS, USB1, USE1,
USF1, USF2, USF3, USH1G, USO1, USP1, USP10, USP11, USP12, USP13, USP14, USP15, USP16, USP18, USP19, USP2, USP20, USP21, USP22, USP24, USP25, USP27X, USP28, USP3, USP30,
USP31, USP32, USP33, USP34, USP35, USP36, USP37, USP38, USP39, USP4, USP40, USP41P, USP42, USP43, USP44, USP45, USP46, USP47, USP48, USP49, USP5, USP51, USP53, USP54, USP6NL,
USP7, USP8, USP9X, USPL1, UST, UTF1, UTP11, UTP14A, UTP15, UTP18, UTP20, UTP23, UTP25, UTP3, UTP4, UTP6, UTRN, UTS2B, UVRAG, UVSSA, UXS1, UXT, VAC14, VAMP1, VAMP2,
VAMP3, VAMP4, VAMP7, VAMP8, VANGL1, VANGL2, VAPA, VAPB, VARS1, VARS2, VASH2, VASN, VASP, VAT1, VAV1, VAV2, VAX2, VBP1, VCAN, VCF1, VCF2, VCL, VCP, VCPIP1, VCPKMT,
VDAC1, VDAC2, VDAC3, VDR, VEGFA, VEGFB, VENTX, VEZF1, VEZT, VGF, VGLL2, VGLL3, VGLL4, VHL, VILL, VIM, VIPAS39, VIPR1, VIPR2, VIRMA, VKORC1, VKORC1L1, VLDLR, VMA12, VMA21,
VMA22, VMAC, VMP1, VOPP1, VPS11, VPS13A, VPS13B, VPS13C, VPS13D, VPS16, VPS18, VPS25, VPS26A, VPS26B, VPS26C, VPS28, VPS29, VPS33A, VPS33B, VPS35, VPS35L, VPS37A, VPS37B, VPS37C, VPS37D,
VPS39, VPS45, VPS4A, VPS4B, VPS50, VPS51, VPS52, VPS53, VPS72, VPS8, VPS9D1, VRK1, VRK2, VRK3, VRTN, VSIG10, VSIG10L, VSIG8, VSIR, VSNL1, VSTM2A, VSTM2B, VSTM2L, VTA1, VTI1A,
VTI1B, VTN, VWA1, VWA3B, VWA5B2, VWA7, VWA8, VWDE, WAC, WAPL, WARS1, WARS2, WAS, WASF1, WASF2, WASF3, WASHC2A, WASHC2C, WASHC3, WASHC4, WASHC5, WASL, WBP1, WBP11, WBP1L,
WBP2, WBP4, WDCP, WDFY1, WDFY2, WDFY3, WDHD1, WDPCP, WDR1, WDR11, WDR12, WDR13, WDR17, WDR18, WDR19, WDR20, WDR24, WDR25, WDR26, WDR27, WDR3, WDR31, WDR35, WDR36, WDR37,
WDR38, WDR4, WDR41, WDR43, WDR44, WDR45, WDR45B, WDR46, WDR47, WDR48, WDR5, WDR53, WDR54, WDR55, WDR59, WDR5B, WDR6, WDR62, WDR64, WDR7, WDR70, WDR73, WDR74, WDR75, WDR76,
WDR77, WDR81, WDR82, WDR83, WDR83OS, WDR87, WDR89, WDR90, WDR91, WDR93, WDSUB1, WDTC1, WEE1, WFDC2, WFDC3, WFS1, WHAMM, WHR1, WHRN, WIPF1, WIPF2, WIPF3, WIPI1, WIPI2, WIZ,
WLS, WNK1, WNK2, WNK3, WNK4, WNT1, WNT10A, WNT10B, WNT11, WNT16, WNT2, WNT2B, WNT3A, WNT4, WNT5A, WNT5B, WNT6, WNT7A, WNT7B, WNT9A, WNT9B, WRAP53, WRAP73, WRN, WRNIP1,
WSB1, WSB2, WSCD2, WT1, WTAP, WTIP, WWC1, WWC2, WWOX, WWP1, WWP2, WWTR1, XAB2, XBP1, XIAP, XK, XKR4, XKR5, XKR6, XKR8, XKR9, XKRX, XPA, XPC, XPNPEP1,
XPNPEP3, XPO1, XPO4, XPO5, XPO6, XPO7, XPOT, XPR1, XRCC1, XRCC2, XRCC3, XRCC4, XRCC5, XRCC6, XRN1, XRN2, XRRA1, XTBD1, XXYLT1, XYLB, XYLT2, YAE1, YAF2, YAP1, YARS1,
YARS2, YBEY, YBX1, YBX2, YBX3, YDJC, YEATS2, YEATS4, YES1, YIF1A, YIF1B, YIPF1, YIPF2, YIPF3, YIPF4, YIPF5, YIPF6, YIPF7, YJU2, YJU2B, YKT6, YLPM1, YME1L1, YOD1, YPEL1,
YPEL2, YPEL3, YPEL4, YPEL5, YRDC, YTHDC1, YTHDC2, YTHDF1, YTHDF2, YTHDF3, YWHAB, YWHAE, YWHAG, YWHAH, YWHAQ, YWHAZ, YY1, YY1AP1, ZAR1L, ZBBX, ZBED1, ZBED11, ZBED3, ZBED4, ZBED5,
ZBED6, ZBED8, ZBED8L, ZBTB1, ZBTB10, ZBTB11, ZBTB12, ZBTB14, ZBTB16, ZBTB17, ZBTB18, ZBTB2, ZBTB20, ZBTB21, ZBTB22, ZBTB24, ZBTB25, ZBTB26, ZBTB3, ZBTB32, ZBTB33, ZBTB34, ZBTB35, ZBTB37, ZBTB38,
ZBTB39, ZBTB4, ZBTB40, ZBTB41, ZBTB42, ZBTB43, ZBTB44, ZBTB45, ZBTB47, ZBTB48, ZBTB49, ZBTB5, ZBTB6, ZBTB7A, ZBTB7B, ZBTB7C, ZBTB8A, ZBTB8B, ZBTB9, ZC2HC1A, ZC2HC1C, ZC3H10, ZC3H11A, ZC3H11D, ZC3H12A,
ZC3H12C, ZC3H13, ZC3H14, ZC3H15, ZC3H18, ZC3H3, ZC3H4, ZC3H6, ZC3H7A, ZC3H7B, ZC3H8, ZC3HAV1, ZC3HC1, ZCCHC10, ZCCHC12, ZCCHC14, ZCCHC17, ZCCHC18, ZCCHC2, ZCCHC24, ZCCHC4, ZCCHC7, ZCCHC8, ZCCHC9, ZCRB1,
ZCWPW1, ZCWPW2, ZDBF2, ZDHHC11, ZDHHC12, ZDHHC13, ZDHHC14, ZDHHC16, ZDHHC17, ZDHHC18, ZDHHC2, ZDHHC20, ZDHHC21, ZDHHC22, ZDHHC23, ZDHHC24, ZDHHC3, ZDHHC4, ZDHHC5, ZDHHC6, ZDHHC7, ZDHHC8, ZDHHC9, ZEB1, ZEB2,
ZER1, ZFAND1, ZFAND2A, ZFAND2B, ZFAND3, ZFAND4, ZFAND5, ZFAND6, ZFAT, ZFC3H1, ZFHX2, ZFHX4, ZFP1, ZFP14, ZFP28, ZFP3, ZFP30, ZFP36, ZFP36L1, ZFP36L2, ZFP37, ZFP41, ZFP62, ZFP64, ZFP69,
ZFP69B, ZFP82, ZFP90, ZFP91, ZFP91-CNTF, ZFPL1, ZFPM1, ZFPM2, ZFR, ZFR2, ZFTA, ZFTRAF1, ZFX, ZFYVE1, ZFYVE16, ZFYVE19, ZFYVE21, ZFYVE26, ZFYVE27, ZFYVE28, ZFYVE9, ZGPAT, ZGRF1, ZHX1, ZHX1-C8orf76,
ZHX2, ZHX3, ZIC1, ZIC2, ZIC3, ZIC5, ZIK1, ZKSCAN1, ZKSCAN2, ZKSCAN3, ZKSCAN4, ZKSCAN5, ZKSCAN8, ZMAT1, ZMAT2, ZMAT3, ZMAT4, ZMAT5, ZMIZ1, ZMIZ2, ZMPSTE24, ZMYM1, ZMYM2, ZMYM3, ZMYM4,
ZMYM5, ZMYM6, ZMYND10, ZMYND11, ZMYND12, ZMYND15, ZMYND19, ZMYND8, ZNF10, ZNF100, ZNF101, ZNF106, ZNF107, ZNF112, ZNF117, ZNF12, ZNF121, ZNF132, ZNF133, ZNF134, ZNF136, ZNF138, ZNF14, ZNF140, ZNF141,
ZNF142, ZNF143, ZNF146, ZNF148, ZNF155, ZNF16, ZNF160, ZNF165, ZNF169, ZNF17, ZNF174, ZNF175, ZNF177, ZNF18, ZNF180, ZNF181, ZNF182, ZNF184, ZNF189, ZNF19, ZNF195, ZNF197, ZNF2, ZNF20, ZNF200,
ZNF202, ZNF205, ZNF207, ZNF211, ZNF212, ZNF213, ZNF214, ZNF215, ZNF217, ZNF219, ZNF221, ZNF222, ZNF223, ZNF224, ZNF225, ZNF226, ZNF227, ZNF229, ZNF23, ZNF230, ZNF232, ZNF233, ZNF234, ZNF235, ZNF236,
ZNF239, ZNF24, ZNF248, ZNF25, ZNF250, ZNF251, ZNF253, ZNF254, ZNF256, ZNF257, ZNF26, ZNF260, ZNF263, ZNF264, ZNF266, ZNF267, ZNF268, ZNF273, ZNF274, ZNF275, ZNF276, ZNF277, ZNF28, ZNF280A, ZNF280B,
ZNF280D, ZNF281, ZNF282, ZNF283, ZNF284, ZNF285, ZNF286A, ZNF286B, ZNF287, ZNF292, ZNF296, ZNF3, ZNF30, ZNF300, ZNF302, ZNF304, ZNF311, ZNF316, ZNF317, ZNF318, ZNF319, ZNF320, ZNF321P, ZNF322, ZNF324,
ZNF324B, ZNF326, ZNF329, ZNF331, ZNF333, ZNF334, ZNF335, ZNF337, ZNF33A, ZNF33B, ZNF34, ZNF343, ZNF345, ZNF35, ZNF350, ZNF354A, ZNF354B, ZNF354C, ZNF358, ZNF362, ZNF365, ZNF367, ZNF382, ZNF383, ZNF384,
ZNF385A, ZNF385B, ZNF391, ZNF394, ZNF395, ZNF396, ZNF397, ZNF398, ZNF404, ZNF407, ZNF408, ZNF41, ZNF410, ZNF414, ZNF416, ZNF417, ZNF418, ZNF419, ZNF420, ZNF423, ZNF425, ZNF426, ZNF428, ZNF429, ZNF43,
ZNF430, ZNF431, ZNF432, ZNF433, ZNF436, ZNF438, ZNF44, ZNF440, ZNF441, ZNF442, ZNF443, ZNF444, ZNF445, ZNF446, ZNF449, ZNF45, ZNF451, ZNF460, ZNF461, ZNF462, ZNF467, ZNF468, ZNF470, ZNF471, ZNF473,
ZNF48, ZNF480, ZNF483, ZNF485, ZNF486, ZNF487, ZNF488, ZNF490, ZNF491, ZNF492, ZNF493, ZNF496, ZNF497, ZNF500, ZNF501, ZNF502, ZNF503, ZNF506, ZNF507, ZNF510, ZNF511, ZNF511-PRAP1, ZNF512, ZNF512B, ZNF513,
ZNF514, ZNF516, ZNF517, ZNF518A, ZNF518B, ZNF519, ZNF521, ZNF524, ZNF525, ZNF526, ZNF527, ZNF528, ZNF529, ZNF530, ZNF536, ZNF540, ZNF543, ZNF544, ZNF547, ZNF548, ZNF549, ZNF550, ZNF551, ZNF552, ZNF554,
ZNF555, ZNF556, ZNF557, ZNF558, ZNF559, ZNF561, ZNF562, ZNF563, ZNF564, ZNF565, ZNF566, ZNF567, ZNF568, ZNF569, ZNF57, ZNF570, ZNF571, ZNF572, ZNF573, ZNF574, ZNF575, ZNF576, ZNF578, ZNF579, ZNF580,
ZNF581, ZNF582, ZNF583, ZNF584, ZNF585A, ZNF585B, ZNF586, ZNF587, ZNF587B, ZNF593, ZNF594, ZNF595, ZNF596, ZNF597, ZNF598, ZNF599, ZNF600, ZNF605, ZNF606, ZNF607, ZNF608, ZNF609, ZNF610, ZNF611, ZNF613,
ZNF616, ZNF619, ZNF620, ZNF621, ZNF622, ZNF623, ZNF624, ZNF625, ZNF625-ZNF20, ZNF626, ZNF627, ZNF628, ZNF629, ZNF630, ZNF638, ZNF639, ZNF641, ZNF644, ZNF646, ZNF649, ZNF652, ZNF653, ZNF654, ZNF655, ZNF658,
ZNF66, ZNF660, ZNF662, ZNF664, ZNF667, ZNF668, ZNF669, ZNF670, ZNF670-ZNF695, ZNF671, ZNF672, ZNF674, ZNF675, ZNF677, ZNF678, ZNF680, ZNF681, ZNF682, ZNF684, ZNF687, ZNF688, ZNF689, ZNF691, ZNF692, ZNF695,
ZNF696, ZNF697, ZNF699, ZNF7, ZNF70, ZNF700, ZNF701, ZNF703, ZNF704, ZNF706, ZNF707, ZNF708, ZNF709, ZNF71, ZNF710, ZNF711, ZNF713, ZNF714, ZNF717, ZNF718, ZNF721, ZNF724, ZNF726, ZNF727, ZNF730,
ZNF732, ZNF736, ZNF737, ZNF738, ZNF740, ZNF746, ZNF747, ZNF749, ZNF75A, ZNF75D, ZNF76, ZNF761, ZNF763, ZNF764, ZNF765, ZNF766, ZNF768, ZNF77, ZNF770, ZNF771, ZNF772, ZNF773, ZNF774, ZNF775, ZNF776,
ZNF778, ZNF780A, ZNF780B, ZNF781, ZNF782, ZNF783, ZNF784, ZNF785, ZNF786, ZNF787, ZNF788P, ZNF789, ZNF79, ZNF790, ZNF791, ZNF792, ZNF793, ZNF799, ZNF8, ZNF800, ZNF805, ZNF808, ZNF81, ZNF813, ZNF816,
ZNF821, ZNF823, ZNF827, ZNF829, ZNF83, ZNF830, ZNF836, ZNF837, ZNF839, ZNF84, ZNF841, ZNF843, ZNF845, ZNF846, ZNF85, ZNF850, ZNF852, ZNF853, ZNF860, ZNF862, ZNF865, ZNF875, ZNF878, ZNF879, ZNF880,
ZNF888, ZNF891, ZNF90, ZNF91, ZNF92, ZNF93, ZNF98, ZNFX1, ZNG1A, ZNG1B, ZNG1C, ZNG1E, ZNHIT1, ZNHIT2, ZNHIT3, ZNRD2, ZNRF1, ZNRF2, ZNRF3, ZP3, ZPR1, ZRANB2, ZRANB3, ZRSR2, ZSCAN10,
ZSCAN12, ZSCAN16, ZSCAN18, ZSCAN2, ZSCAN20, ZSCAN21, ZSCAN22, ZSCAN23, ZSCAN25, ZSCAN26, ZSCAN29, ZSCAN30, ZSCAN31, ZSCAN32, ZSCAN5A, ZSCAN9, ZSWIM1, ZSWIM3, ZSWIM4, ZSWIM6, ZSWIM7, ZSWIM8, ZSWIM9, ZW10, ZWILCH,
ZWINT, ZXDC, ZYG11A, ZYG11B, ZYX, ZZEF1, ZZZ3
